Organism: Rattus norvegicus
Source: Gene Ontology annotations
Aspect: molecular function
Evidence codes: IBA biological aspect of ancestor; IEA electronic annotation; ISO sequence orthology; ISS sequence or structural similarity

Genes annotated directly (5):
- Mpc1 (mitochondrial pyruvate carrier 1): contributes to, ISO | enables, IBA; ISO
- Mpc2 (mitochondrial pyruvate carrier 2): contributes to, ISO | enables, IBA; IEA; ISO
- Slc16a11 (solute carrier family 16, member 11): enables, ISO
- Slc16a3 (solute carrier family 16 member 3): enables, ISS; IEA; ISO
- Slc16a7 (solute carrier family 16 member 7): enables, ISS; IEA; ISO

GO term: pyruvate transmembrane transporter activity
Enables the transfer of pyruvate, 2-oxopropanoate, from one side of a membrane to the other.
Identifier: GO:0050833
Parent terms: is a monocarboxylic acid transmembrane transporter activity
